Neuropathy sensory spastic paraplegia
Homo sapiens, Enrichr library Rare Diseases GeneRIF ARCHS4 Predictions

Set type: genes associated with a disease
Resource: https://www.ncbi.nlm.nih.gov/gene/about-generif

Genes (200):
SYNGR1, VSNL1, APLP1, MAPRE3, CPLX2, CLSTN3, NDFIP1, BSN, ADAM11, FAM163B, TPPP, SLC6A17, MTSS2, CHD5, CPLX1, CNTNAP1, PCDHGC5, SLC1A2, PRKAR1B, CLIP3, SNPH, KCNC1, PITPNM3, RASGRF1, SYN1,
FBXO41, TOM1L2, CAMK2B, PPFIA4, LGI3, CEND1, NCS1, CAMK2A, AGAP2, RUSC2, CASKIN1, DNAJC6, TUBB4A, HPCA, GPRC5B, MAP4, PSD, SLC17A7, HPCAL4, GNB1, TMEM151A, RAP1GAP, ADGRL1, APBB1, SYT1,
UNC5A, STX1B, GNAO1, PLEKHB1, B4GAT1, SULT4A1, ZER1, SNCB, PKD1, AP2B1, DIRAS2, CHN1, RAB3A, PPP2R2C, YWHAG, ATP1A3, DYNC1H1, KCNS1, ABCA2, MAPK8IP3, SLC22A17, SYP, SV2A, KIF1A, IQSEC3,
SLC6A1, OLFM1, ATP2B3, FBXL16, TEF, RP5-1187M17.10, KLC2, TOLLIP, NCDN, EPB41L1, NRGN, VAMP2, SYN2, RUNDC3A, LYNX1, DOCK3, SEPTIN4, PHF24, DNM1, PAFAH1B1, MAPK8IP1, ENO2, AK5, CAMKK2, HCN2,
SPTBN4, SPTBN2, KCNJ4, NAPB, UNC13A, RAPGEF4, DLGAP1, PPP3R1, THRA, SLC6A7, PAQR6, CAMTA2, MAPK8IP2, PDZD4, CABP1, JPH3, ATXN7L3, MBP, KIAA0513, ARHGEF25, CHRM1, YWHAH, ASPNAT, SLC8A2, KCNQ2,
RTN3, NPTXR, DLG4, KIF5A, SEPTIN5, CELF3, ACAP3, GDI1, RIMS3, TMEM59L, PNMA8B, MAP1A, SNAP25, PHYHIP, NGEF, SV2B, PRKCZ, FAM168A, STXBP1, KLC1, KCNT1, DNAJB2, DCTN1, SCAMP5, IDS,
B3GAT1, GAS7, LMTK3, SLC25A23, KCNJ9, GALNT17, PPFIA3, PACSIN1, PPP2R5B, RAB6B, NDRG2, MTURN, RPH3A, ADGRB2, CALM3, GABBR1, TMEM151B, NRXN2, PIP5K1C, NYAP1, SYT11, DIRAS1, KCNA2, MAP3K10, CADM3,
CA11, KIF3C, TMOD2, GRIN1, KNDC1, STMN3, IGSF8, KCNH3, STX1A, PREPL, NDRG4, ATP6V0A1, ADORA1, NPTX1, SBF1, ATP2B2, SPTAN1, PI4KA, FAM131B, BRSK1, ABR, GABRD, SLC12A5, FAIM2, SNAP91
